Organism: Mus musculus
Source: MSigDB 2026.2.Mm, Mammalian Phenotype Ontology

Members (25):
- Chst14 (carbohydrate sulfotransferase 14)
- P3h3 (prolyl 3-hydroxylase 3)
- Thbs2 (thrombospondin 2)
- Spink5 (serine peptidase inhibitor, Kazal type 5)
- Dse (dermatan sulfate epimerase)
- Jup (junction plakoglobin)
- Pkp1 (plakophilin 1)
- Lum (lumican)
- Mia3 (MIA SH3 domain ER export factor 3)
- Lamc2 (laminin, gamma 2)
- Col5a1 (collagen, type V, alpha 1)
- Lox (lysyl oxidase)
- Ppib (peptidylprolyl isomerase B)
- Atp7a (ATPase, copper transporting, alpha polypeptide)
- Col5a2 (collagen, type V, alpha 2)
- Dcn (decorin)
- Adamts2 (ADAM metallopeptidase with thrombospondin type 1 motif 2)
- Tuft1 (tuftelin 1)
- Krt10 (keratin 10)
- Scd1 (stearoyl-Coenzyme A desaturase 1)
- Col14a1 (collagen, type XIV, alpha 1)
- P3h4 (prolyl 3-hydroxylase family member 4 (non-enzymatic))
- Col1a1 (collagen, type I, alpha 1)
- Loricrin (loricrin cornified envelope precursor protein)
- Dsg4 (desmoglein 4)

Gene list: MP_DECREASED_SKIN_TENSILE_STRENGTH
reduction in the normal maximum tension the skin can withstand without tearing
Exact source: MP:0003089
